# Broad distal phalanx of the thumb

Organism: Homo sapiens
Source: Human Phenotype Ontology gene annotations

Increased width of the distal phalanx of thumb.

Genes with this phenotype in their diseases (4):
- GNAS (GNAS complex locus): Pseudohypoparathyroidism type 1A (ORPHA:79443, occasional); Pseudohypoparathyroidism type 1C (ORPHA:79444, occasional)
- FGFR2 (fibroblast growth factor receptor 2): Apert syndrome (OMIM:101200)
- HOXD13 (homeobox D13): syndactyly type 5 (OMIM:186300, 11/17); brachydactyly type D (OMIM:113200)
- FLNA (filamin A): otopalatodigital syndrome type 1 (OMIM:311300)

Identifier: HP:0009642
Synonyms: Broad outermost bone of the thumb; Broad terminal thumb phalanx; Wide distal phalanx of thumb; Wide outermost bone of thumb
Parent terms: is a Abnormality of the distal phalanx of the thumb; is a Broad distal phalanx of finger; is a Broad thumb
